Organism: Homo sapiens
Source: ChEA3 tissue library, adipose
Content: genes co-expressed with the factor in samples of this tissue

Co-expressed genes (300):
SNX7, PPARD, EZH2, SRGAP2D, MESD, AFG2B, MAP1LC3B2, INO80B, DGKQ, MPLKIP, RNASE10, ZNF16, DZIP1L, ZIK1, AC013474.4, VWA5B1, SLC25A21, GTF2IP7, DNAJC14, RP11-408P14.1, FAM131A, SCML4, RCN1P2, DRG2, TRPM6,
ZNF763, MTATP8P2, TBXA2R, INSIG2, RP11-77H9.1, ANKS4B, TRIM68, LTC4S, IL23A, MALSU1, TMEM185A, BACE2, BAIAP3, BOLA3, TMEM179B, SEC22A, AKIRIN1, COQ10A, PNPLA6, GRIA4, TSLIG3C, C11orf71, OTUB1, IQCN, CC2D1A,
GOLT1B, RGL3, NT5C3B, ZNG1C, RCN3, RNASEH2C, AFG3L1P, HK1, SEMA6C, ERBB3, CFAP97, MRPL49, RGN, MTCO2P12, CTTNBP2, SMC4, BACC1, FGD3, UBE3B, DACT3, LMO7, ZNF423, SEC22C, SRD5A3, THOC2,
NPC1, PLEKHM2, C3orf62, SLC25A18, SGPL1, CEP192, RSPRY1, DENND10, KIAA0319L, LLPH, COG3, SPHK1, ZER1, DTWD1, FXR2, FLNC, ZNF383, CCDC162P, CAMK2G, FAM3A, CIC, VWA8, TMX1, FN1, AKT3,
MICAL2, PTK7, GNPTAB, VASN, ARHGEF10L, H2AC25, GLI2, NOMO1, MMP14, EP400, MMP25, SEC24D, SMC1A, MOB3A, CREB3L1, ISLR, BASP1, FZD5, SLC7A1, COL5A1, COL1A2, GALNT10, DDAH1, THBS1, GARS1,
TNFRSF12A, SCARF2, ALPK2, TLCD3A, CKAP4, ZNF761, OSTF1, CDH2, RAI14, MFAP2, COL16A1, EMILIN1, NCS1, ADH1C, P4HA3, TRPV4, LRCH3, CDH11, CBARP, GLS, AC006509.7, MACC1, LOX, EMC4, COL1A1,
PYCR1, ALDH1L2, ITGA5, KLF16, TPM4, FER, MTHFD1L, GRIN2D, NREP, SERPINH1, EVA1A, PDLIM7, APCDD1L, FHL3, LCMT2, MTHFD2, SLC7A5, CTPS1, NXN, CALU, LRRN3, C5orf24, VDR, ARF4, MRC2,
P4HA2, SEC14L2, MINAR1, GDF6, PLXNA1, TENM3, CBS, RHOXF2B, FSCN1, SUPT6H, CCIN, ZNF668, P3H3, KCTD17, ADAM19, CIPC, PDLIM4, TPBG, MEIS3, FKBP10, SLC6A9, CLCF1, TSPAN5, PPP1R16B, RPL21P133,
HOMER1, CNN2, UCK2, LRP12, ADAMTS2, AFAP1, MRPS7, DUX4L26, TPM2, IKBIP, ENTPD7, UGDH, COPA, ADAP2, EPHB3, IER5L, FZD8, LAMA2, ARHGAP35, PRKCA, DDX52, ERCC2, ZFP69B, RNF103, ARSJ,
SH3BP4, WNK4, CCDC8, CLEC11A, ADM2, ITGBL1, SORCS2, NAB2, KCNG1, H1-9P, IL36R, HS3ST3A1, CHPF2, CMKLR2, C9orf50, MARCHF4, P3H4, ULBP2, FOXL1, PCDHGA11, TGFB1I1, MYOF, SPOCK1, COL6A3, LTBP2,
ATP8B2, GPR176, GGN, CERCAM, N4BP1, U82695.9, NUDT11, FAP, FRMD6, GNB3, GPSM1, QSOX1, ACTL10, LOXL1, IGF2BP2, SPDL1, MBOAT2, TNC, TRAM2, HIF1A, RAB11FIP5, SLC38A1, COL6A1, ARNT2, SLC16A3,
SH3PXD2B, TMEM119, GPX8, RELL2, ZSWIM4, COL3A1, CAVIN4, SHROOM3, MTCL1, P3H1, OLFML2A, RUFY3, TMEM92, C12orf75, HHIPL1, PODNL1, CCN4, PDLIM2, MARVELD1, COL6A2, ZNF219, OSBPL3, ASNS, MAP1A, RBBP7

Transcription factor: ZNF469 (zinc finger protein 469)
